Organism: Xenopus tropicalis
Source: Gene Ontology annotations
Aspect: biological process
Evidence codes: IBA biological aspect of ancestor

Genes annotated directly (1):
- zdhhc5 (zinc finger, DHHC-type containing 5): involved in, IBA

Further genes annotated to more specific terms (6):
mavs, nek7, brcc3, ccdc134, wdfy1, lats2

GO term: positive regulation of pattern recognition receptor signaling pathway
Any process that decreases the rate, frequency or extent of a pattern recognition receptor signaling pathway.
Identifier: GO:0062208
Parent terms: is a positive regulation of signal transduction; is a positive regulation of innate immune response; is a regulation of pattern recognition receptor signaling pathway
Regulates: positively regulates pattern recognition receptor signaling pathway
Child terms with annotated genes: positive regulation of toll-like receptor signaling pathway (1); positive regulation of toll-like receptor 3 signaling pathway (1); positive regulation of toll-like receptor 4 signaling pathway (1); positive regulation of inflammasome-mediated signaling pathway (4)
